Organism: Mus musculus
Source: Enrichr library TargetScan microRNA 2017
Set type: predicted targets of a microRNA
Resource: http://www.targetscan.org/

Genes (997):
2900026A02Rik, Aak1, Abat, Abcc10, Abcc5, Dcc, Abcg4, Abhd11, Abhd2, Abr, Acly, Adam11, Adam22, Adamts9, Adamtsl4, Adar, Adat2, Adcyap1r1, Adgra2, Adgrb1, Adgrd1, Adgrg1, Adgrg3, Adgrg6, Adora1,
Aff2, Agbl4, Agfg1, Ago1, Ago4, Agpat1, Agpat4, Agrn, Aif1l, Airim, Akap11, Akap5, Akt1, Aldh4a1, Alpk3, Als2cl, Amer3, Amigo2, Amotl2, Angpt1, Ank, Ankfy1, Ankrd23, Ankrd29, Ankrd50,
Ano2, Ap2b1, Ap5z1, Apba1, Apba2, Aph1a, Aph1b, Apln, Apoa5, Apobec2, Aqp2, Arfip2, Arhgap19, Arhgap22, Arhgap27, Arhgap8, Arhgef1, Arhgef12, Arhgef33, Arhgef40, Arhgef9, Arl8a, Armc1, Asap1, Ascc1,
Asph, Asphd2, Atad2b, Atat1, Atcay, Atl3, Atp1a4, Atp1b4, Atp2a3, Atp2b3, Atp2b4, Atp4b, Atp7b, Atp8b2, Atp9a, Atpaf1, Atrnl1, Atxn1, Atxn2l, Atxn7l3b, Auts2, B3galt4, B3gat1, Baalc, Bahd1,
Baiap2, Bbc3, Bbx, Bcat1, Bcl2l11, Bcl7b, Bcl9l, Bdh1, Best2, Best3, Bmp3, Borcs6, Bpgm, Brd3, Brsk2, Btbd6, C10ORF76, C11ORF80, C11ORF95, C12ORF75, C16ORF58, C1ORF50, C1qtnf7, C21ORF91, C22ORF39,
C22ORF46, C2cd4c, C2ORF80, C6, Ca6, Cabin1, Cacna1c, Cacna1d, Cacna1e, Cacna1h, Cacng2, Cadm4, Cadps, Caln1, Camk2g, Camkk1, Cand1, Canx, Capn10, Capza1, Cbl, Ccdc186, Ccdc6, Ccnd1, Ccng2,
Ccser2, Cd177, Cd40, Cd44, Cd8a, Cdc25b, Cdc42, Cdc42ep2, Cdc42ep3, Cdh24, Cdh6, Cdk19, Cdsn, Cdyl2, Cecr2, Cenpo, Cep170b, Cers1, Cfap263, Chchd4, Chd1l, Chd2, Chd5, Chd6, Chid1,
Chlsn, Chn1, Chrna4, Chrne, Chst1, Chst11, Chst3, CHST6, Chtf8, CHURC1-FNTB, Cimap3, Clcn5, Clcn6, Clcn7, Cldn18, Clstn1, Cluh, Clybl, Cnksr2, Cnnm1, Cntd1, Cog3, Cog5, Col26a1, Col2a1,
Col5a1, Col7a1, Colgalt1, Cops7b, Coq8b, Coro2a, Cox10, Cox15, Cpne6, Cpped1, Cpsf7, Crabp2, Creb3l1, Crebrf, Crybb2, Csmd1, Csnk1d, Csnk1g1, Cspg4, Csrnp2, Cstf3, Ctdspl2, Ctnnbip1, Cux2, Cx3cl1,
Cyb561, Cyb5r2, CYHR1, CYP21A2, CYP4F12, Cys1, Cyth1, Ddx21, Ddx42, Dennd6a, Dgat2, Cit, Dido1, Disp2, Dlgap3, Dlx3, Dnajb2, Dnajc16, Dnajc5, Dnajc5b, Dnm2, Doc2a, Dok3, Dpf1, Dpf2,
Dpysl5, Dusp4, Dusp5, Dyrk1a, Ears2, Ebf1, Ecscr, Eef2, Eeig2, Eepd1, Eif1ax, Elfn2, Elovl5, Emc9, Eml1, Enho, Eno2, Ensa, Entpd7, Entr1, Entrep2, Epas1, Nbl1, Epha10, Epo,
Erbb2, Erlin1, Erln, Ern2, Ets1, Ets2, Evpl, Eya2, Fa2h, Fads3, Faim2, Fam124a, Fam131b, Fam217b, Fam222a, Fam222b, Fanca, Fbxl20, Fbxl7, Fbxo21, Fchsd2, Fem1c, Fgd3, Fgf12, Fgf14,
Fgfr1op2, Fhip2b, Fiz1, Fmn1, Fmnl3, Fntb, Foxd1, Foxf1, Foxk1, Foxp4, Foxred2, Frem2, Frmd6, Frmpd2, Fubp3, Fus, Fut8, Fxr2, Fxyd7, Fzd9, Gab2, Gabrb3, Gabrp, Galnt10, Gata2,
Gcsam, Gdnf, Gfer, Gfra2, Gfra3, Gga2, Ghdc, Gimap6, Gja5, Gjb3, Gjb4, Gjd3, Gna13, Gnai2, Gnb1l, Gne, Golga3, Gpr155, Gpr88, Gprin3, Gpsm1, Gpx2, Gpx7, Gria1, Grid2ip,
Grik3, Grin2a, Grin3a, Grip2, Grk3, Grm1, Grm6, Gsg1l, Gstm2, H1f0, Habp2, Haghl, Hapln2, Hapln3, Hbs1l, Hcrtr1, Hdac4, Hdlbp, Hectd3, Helz, Hexim1, Hif1an, Hip1, Hipk1, Hmga1,
Hoxc8, Hpcal1, Hpn, Hs2st1, Hs6st1, Htra3, Hycc1, Hycc2, Icmt, Ide, Ier3, Ier5l, Iffo2, Ifngr1, Ift140, Igf2bp1, Il33, Il6ra, Ing5, Ino80d, Iqsec3, Irak3, Itch, Itgb4, Itpk1,
Itpkb, Itpripl2, Jade2, Jmy, Josd1, Jph3, Jrk, Kansl3, Kazn, Kbtbd13, Kcna1, Kcnb1, Kcnj9, Kcnk10, Kcnma1, Kcnv1, Kctd12, Kdm3a, KIAA1147, Kif1b, Kif21b, Kif3b, Klf12, Klf13, Klf15,
Klf2, Klhl42, Klk10, Kmt2a, Kmt2d, Kremen2, Kri1, Krt23, Krt86, Ksr2, Kxd1, Lamp2, Lat, Ldah, Ldlr, Lhfpl3, Lhx1, Lifr, Limk1, LINC00598, Lingo2, Lmln, Lpcat1, Lpin2, Lrpap1,
Lrrc32, Lrrc4b, Lrrc55, Lrrc8a, Lrtm2, Lsmem2, Lss, Ltbr, Lynx1, Mafb, Magel2, Magi2, Man1b1, Manea, Maoa, Map1lc3b, Map2, Map3k2, Mapk10, Mapre2, Mapre3, Marchf1, Mark4, Marveld1, Mcc,
Mdga1, Med24, Med29, Med8, Memo1, Mettl21a, Mettl27, Mfap4, Mgat3, Mgrn1, Mkrn1, Mllt3, Mlst8, Mlxip, Mmp13, Mmp19, Mmp24, Morc4, Morn4, Mrgpre, Mrtfb, Msx1, Mtbp, Mtmr6, Mtmr9,
Mtss2, Mturn, Muc15, Muc21, Mvd, Mxra7, Myadm, Mybph, Myl1, Myo18b, Myo1d, Myo5b, Myoz3, Myrf, Myt1l, N4bp1, Naa40, Nacc2, Nanos1, Nat8l, Natd1, Nbea, Nbr1, Ncam1, Ncoa3,
Ncs1, Ndel1, Ndnf, Ndrg2, Ndst1, Necap1, Nek5, Nell2, Nfam1, Ngfr, Nhlh1, Nhlh2, Nipal3, Nisch, Nkd1, Nktr, Nkx3-1, Nmnat3, Nol12, Nova2, Nrk, Nrn1, Nsd3, Ntn1, Ntng2,
Ntpcr, Ntrk2, Ntsr1, Nucb1, Nufip2, Nup155, Nynrin, Odad1, Odad3, Olfm1, Onecut2, Ormdl2, Os9, Osbpl2, Osbpl3, Otx2, P2rx1, P2RY11, Pa2g4, Pacs2, Pacsin2, Padi2, Padi3, Pak2, Pakap,
Pald1, Pank1, Panx2, Papola, Pard3b, Parp16, Parp8, Parva, Pax6, Pbxip1, Pcdh1, Pcdh11x, PCDH11Y, Pcdh20, Pcgf2, Pcgf3, Pcgf5, Pdcd11, Pdk2, Pdp1, Pex26, Pfkfb4, Pgap6, Phc1, Phf2,
Phf21a, Phlda3, Phldb1, Pi4k2a, Pi4kb, Pid1, Piga, Pigc, Pik3cd, Pik3r3, Pik3r6, Pimreg, Pitpnm2, Pitpnm3, Pitx1, Pklr, Pknox2, Pla2g2d, Plcb3, Plcd1, Plcg1, Plekha2, Plekhf1, Plekhg1, Pmepa1,
PNLIPRP3, Pnp, Pnpo, POLR2J3, Polr3h, Pomgnt1, Pomt1, Popdc2, Postn, Pou2f2, PPAN-P2RY11, Ppil2, Ppm1a, Ppm1h, Ppm1m, Ppme1, Ppp1r9b, Ppp2r2c, Ppp2r5c, Ppp2r5d, Ppp4r3b, Prdm15, Prdm16, Prelp, Prkca,
Prkch, Pkd1, Rax, Proser2, Prr15l, PRR5-ARHGAP8, Prrt2, Prrx2, Prss46, Prune1, Psma4, Psmd7, Psmf1, Ptar1, Ptbp1, Ptbp3, Ptgdr2, Ptger4, Ptgfrn, Ptgs2, Ptpn1, Ptprj, Pttg1ip, Purb, Pmp22,
Pxylp1, Pym1, Qdpr, Qki, Qsox1, R3hcc1l, R3hdm4, Rab11fip4, Rab11fip5, Rab15, Rab22a, Rab36, Rab5c, Ralgapa2, Ralgapb, Rapgef6, Rara, Rasa3, Rasgef1a, Rassf3, Rbfox2, Rest, Ret, Rexo1, Rfx7,
Rgcc, Rgs12, Rgs3, Rgs6, Rgs7bp, Rhobtb1, Rhobtb2, Rhou, Ric8b, Rnf112, Rnf114, Rnf14, Rnf26, Rnf31, Rnf41, Rpa1, Rpe, Rprm, Rpusd1, Rrp15, Rspo3, Rtl5, Rtl8b, Rtn4rl1, Runx1t1,
Rxra, S100A11P1, S100pbp, Samd10, Samd12, Samd14, Sarm1, Satb2, Saxo6, Scml4, Scn2b, Sdc1, Sdf4, Sdk2, Sec14l5, Sec16b, Sec61a1, Sema3g, Sema4d, Sema6b, Sema7a, Septin11, SERPINA1, Setd1b, Sf3b5,
Sft2d3, Sgtb, Sh2b3, Sh3tc2, Shank2, Shc3, Shisa7, Shisa9, Siah2, Sigmar1, Sirpa, Slamf1, Dda1, Slc23a1, Slc24a1, Slc24a2, Slc24a4, Slc25a15, Slc25a22, Slc27a4, Slc35a5, Slc35c1, Slc35e4, Slc39a13, Slc39a14,
Slc46a1, Slc5a2, Slc5a3, Slc66a2, Slc6a17, Slc6a2, Slc6a9, Slc7a11, Slc7a5, Slco3a1, Slx4, Smad4, Smad7, Smagp, Smarcd1, Smoc2, Smpd3, Smurf1, Snapc4, Sncb, Sned1, Snph, Snx10, Snx11, Snx30,
Sobp, Socs1, Sord, Sorl1, Sort1, Sox6, Sp1, Specc1l, Spock2, Sptb, Sptlc2, Srcin1, Srf, Srp68, Ssbp2, Ssr2, Sstr3, St3gal3, St7l, Stim1, Stimate, Stk16, Stoml1, Stum, Stx3,
Stxbp4, Stxbp5l, Sucnr1, Sumo3, Susd6, Suv39h1, Svop, Syce1, Syce3, Syk, Syngr1, Synpo2, Sypl2, Sys1, Tab1, Taf5l, Tafa2, Tagln2, Tal1, Taok1, Tarbp2, Tbc1d13, Tbc1d20, Tbc1d2b, Tbca,
Tcaf1, Tceanc2, Tchh, Tent5a, Tfap2b, Tfap2e, Tfdp2, Tgfb2, Tgif2, Thap3, Thap6, Thsd4, Tifa, Tln2, Tlx3, Tmem102, Tmem108, Tmem123, Tmem127, Tmem129, Tmem132d, Tmem132e, Tmem151b, Tmem184b, TMEM189-UBE2V1,
Tmem201, Tmem221, Tmem229b, Tmem233, Tmem240, Tmem252, Tmem44, Tmem50a, Tmem86a, Tmie, Tmtc1, Tnf, Tnfaip2, TNFRSF10C, Tnn, Tnpo2, Tns3, Tollip, Tom1l2, Tppp3, Trabd, Trappc3, Trdn, Trim23, Trim45,
Trim62, Trim9, Trio, Triobp, TRL-AAG2-3, Trp53, Trpc3, Trpm3, Tsc1, Tsc22d3, Tspan11, Tspan17, Tspan2, Tspoap1, Ttc14, Ttc39a, Ttc9, Ttll4, Ttll5, Tusc1, Twsg1, Txnrd1, Uaca, Uba6, Ubash3b,
Ube2h, Ube2j1, Ube2ql1, Ube2v1, Ube2z, Ubiad1, Ubl4a, Ubl4b, Ubqln4, Uggt1, Uggt2, Unc119, Uqcc2, Usb1, Usp47, Vamp1, Vapb, Vash2, Vasp, Vdr, Virma, Vps13c, Vps37d, Vsir, Wars1,
Wasf2, Wdr35, Wdr64, Wee2, Wfdc12, Wipf1, Wnt1, Wnt4, Wnt8b, Wscd2, Xpr1, Yap1, Yes1, Zbtb24, Zbtb40, Zbtb42, Zbtb47, Zbtb7c, Zc2hc1a, Zc3h7b, Zcchc14, Zcchc24, Zdhhc15, Zdhhc18, Zdhhc3,
Zdhhc8, Zfand2b, Zfp287, Zfp385a, Zfp526, Zfp592, Zfp598, Zfp618, Zfp638, Zfp641, Zfp661, Zfp672, Zfp704, Zfyve27, ZNF169, ZNF398, ZNF780B, Znrf2, Zpld1, Sp2, Zxdb, Zxdc

Gene set: mmu-miR-711
